aryl sulfotransferase activity
Rattus norvegicus, Gene Ontology annotations

Catalysis of the reaction: 3'-phosphoadenosine 5'-phosphosulfate + a phenol = adenosine 3',5'-bisphosphate + an aryl sulfate.

Identifier: GO:0004062
Synonyms: aryl sulphotransferase activity
Parent terms: is a sulfotransferase activity
Aspect: molecular function
Evidence codes: EXP inferred from experiment; IBA biological aspect of ancestor; IDA direct assay; IEA electronic annotation; ISO sequence orthology

Genes annotated directly (10):
- Sult1c2a (sulfotransferase family 1C member 2A): enables, IDA PMID:10872834; IEA; IBA; ISO
- Sult1c2 (sulfotransferase family 1C member 2): enables, IDA PMID:10872834; IEA; IBA
- Sult1c2al1 (sulfotransferase family 1C member 2A like 1): enables, IDA PMID:10872834; IEA; IBA; ISO
- Sult1c3 (sulfotransferase family 1C member 3): enables, IDA PMID:8227031; IBA; ISO
- Sult1b1 (sulfotransferase family 1B member 1): enables, EXP PMID:12773305; IDA PMID:8530477; IEA; IBA; 1 more
- LOC120093086 (sulfotransferase 1C2-like): enables, IDA PMID:10872834; IEA; IBA
- LOC134480322 (sulfotransferase 1C2A-like): enables, IDA PMID:10872834; IEA; IBA; ISO
- Sult1a1 (sulfotransferase family 1A member 1): enables, EXP PMID:1513323; IDA PMID:15849721; EXP PMID:7889867; EXP PMID:8447833; 3 more
- LOC134480324 (sulfotransferase 1C2A-like): enables, IDA PMID:10872834; IEA; IBA; ISO
- Sult1d1 (sulfotransferase family 1D, member 1): enables, IBA; IEA
